Organism: Xenopus laevis
Source: Alliance of Genome Resources disease annotations
Evidence codes: IEA electronic annotation

Associated genes (2):
- ephb4.L (EPH receptor B4 L homeolog): implicated via orthology, IEA based on EPHB4 (Hsa)
- ephb4.S (EPH receptor B4 S homeolog): implicated via orthology, IEA based on EPHB4 (Hsa)

Disease: central conducting lymphatic anomaly
A lymphatic system disease that is characterized by dysfunction of the thoracic duct or cisterna chyli, leading to a retrograde flux of lymphatic fluid or abnormal drainage of lymphatic fluid and that has material basis in heterozygous mutation in the EPHB4 gene on chromosome 7q22.
Identifier: DOID:0081030
Synonyms: central conduction lymphatic anomaly; HFASD; LMPHM7; lymphatic malformation 7; nonimmune hydrops fetalis and/or atrial septal defect
Parent terms: is a hereditary lymphedema; is a autosomal dominant disease; is a atrial heart septal defect; is a Hydrops Fetalis
